# cadherin mediated signaling pathway

Organism: Homo sapiens
Source: Rat Genome Database Pathway Ontology annotations
Evidence codes: ISO sequence orthology

Cadherins represent a large protein superfamily with many and important roles in cell adhesion and signaling. Cadherins are characterized by the presence of the extracellular cadherin, calcium-binding repeat. The number and structural similarities of repeats across families vary.

Genes annotated directly (1):
- CDH2 (cadherin 2): ISO PMID:16515795

Further genes annotated to more specific terms (96):
ABI1, ACTN1, AJUBA, AKT1, AKT2, AP1M1, AQP3, AQP5, ARF6, AXIN1, CALM1, CALM2, CALM3, CAMK2G, CAMSAP3, CASR, CCND1, CDC42, CDH1, CNR1, CRK, CSNK2A1, CSNK2A2, CSNK2B, CTNNA1,
CTNNB1, CTNND1, CTTN, CYFIP2, DAGLA, DAGLB, DCTN1, DIAPH1, DLG1, EFNA1, EGF, EGFR, ENAH, EPHA2, EXOC3, EXOC4, FER, FGFR1, FMN1, FYN, GAP43, GIT1, GJA1, GRIA2, GSN,
HGF, IGF1, IGF1R, IQGAP1, ITGAE, ITGB7, JUP, KIF5B, KIFC3, KLHL20, LIMA1, LPP, LRP5, MAPK8, MAPRE1, MET, MGAT3, MYL2, MYO6, NCK1, NCKAP1, NECTIN2, NME1, PIK3CA, PIK3R1,
PIP5K1A, PIP5K1C, PLCG1, PLEKHA7, PTPN1, PTPN11, RAC1, RAP1A, RAP1B, RAPGEF1, RHOA, ROCK1, SRC, STX4, TIAM1, TJP1, VASP, VAV2, VCL, WASF2, ZYX

Identifier: PW:0000333
Parent terms: is a cell-cell signaling pathway
Child terms with annotated genes: classical cadherin signaling pathway (97)
